ME1
Homo sapiens, Harmonizome dataset Pathway Commons Protein-Protein Interactions

malic enzyme 1, NADP(+)-dependent, cytosolic. This gene encodes a cytosolic, NADP-dependent enzyme that generates NADPH for fatty acid biosynthesis. The activity of this enzyme, the reversible oxidative decarboxylation of malate, links the glycolytic and citric acid cycles. The regulation of expression for this gene is complex. Increased expression can result from elevated levels of thyroid hormones or by higher proportions of carbohydrates in the diet. [provided by RefSeq, Jul 2008] (NCBI Entrez Gene Database, 4199)

Link: http://www.ncbi.nlm.nih.gov/gene/4199
Set type: interacting protein
Association: protein-protein associations from low-throughput or high-throughput protein-protein interaction data
Measurement: association by data aggregation

Genes (13):
- BOP1 (BOP1 ribosomal biogenesis factor)
- CTTN (cortactin)
- CUL3 (cullin 3)
- GARS1 (glycyl-tRNA synthetase 1)
- GORASP2 (golgi reassembly stacking protein 2)
- GTF2A1 (general transcription factor IIA subunit 1)
- NMI (N-myc and STAT interactor)
- RPUSD2 (RNA pseudouridine synthase domain containing 2)
- TBCD (tubulin folding cofactor D)
- TOM1 (target of myb1 membrane trafficking protein)
- UBC (ubiquitin C)
- UGDH (UDP-glucose 6-dehydrogenase)
- VTA1 (vesicle trafficking 1)
